Organism: Homo sapiens
Source: Enrichr library DepMap WG CRISPR Screens Sanger CellLines 2019
Set type: genes whose CRISPR knockout reduces the fitness of a cancer cell line
Resource: https://depmap.org/

Genes (411):
LILRA6, MAP1LC3B, LAGE3, PRG4, WDR24, NELFA, RNF4, CFAP47, ENTPD7, VPS50, GAST, RNASEK, TAF8, SEC16A, GET3, AP1S2, KRTAP10-4, CHORDC1, COPS3, ZNF486, BLM, ZMAT5, EMC7, INTS5, UROD,
MRPL18, IPCEF1, MIR646HG, NDUFB2, GTF3C4, RPAIN, RALBP1, STX5, EIF4G2, RPL10, NOC3L, ERBB2, KDM2A, UBE2H, MRPS25, OSBP, PGAP3, SINHCAF, NANP, DEFB4A, SPANXN4, HNRNPH3, GPATCH1, SLC4A7, SVBP,
CEP57, MIA2, UFC1, MRPL30, UBA3, MED12, HUS1, RPN2, ADAT3, CEP85, DCPH1, STX4, DPM1, RAB28, DHPS, ANGPTL5, TAF2, NDUFB7, PER3, ATP6V0E1, DEFB103A, POLR3D, MMGT1, ABHD13, NFYA,
SNRNP48, NARS2, NDUFS2, MCPH1, RWDD4, MIX23, TM2D3, SOFU1, YPEL5, CELSR2, IER3IP1, ESCO2, HIGD1A, TFAM, THUMPD2, PEX13, TFPI, SRP72, CACYBP, BOLA3, NDC1, SPTLC2, HEPN1, TMEM258, HAPSTR1,
PRKRA, COX6B1, DDX50, ANKRD36, TBCE, KIF14, SMG7, SVIP, ADAR, KRTAP19-6, COP1, STAMBP, PDCL, GMNN, TELO2, CNOT9, FTH1, STIL, H2AB1, H2BC21, SNX6, CDK2, DIDO1, WASF2, USP30,
CUL1, URM1, TAF13, RIC1, NDE1, MIMS1, C2orf76, SC5D, MBTPS2, CACNG2, ATP5PO, WDR26, TBCC, BARD1, NCOA6, SOS1, DAZL, SLC35A1, PPIE, RAB6A, DICER1, MRPL23, TPRKB, BORA, ANO3,
KCNH5, PRAC1, NDUFV2, DNAJA1, AP3M2, TYMS, ANLN, DROSHA, UQCRQ, YY1, METAP2, ATL1, MAP2K4, PPP1R15B, TEFM, VPS29, RUMY4, ARPC2, CT83, TFB2M, BTF3L4, MRPL50, COX7C, RRP36, FBXO11,
BCL10, USP8, POLR1D, TCERG1, DOHH, ZNF705G, GSK3B, CFLAR, CAND1, ZC3H13, PAXBP1, CCDC12, KANSL1, AP1G1, CCL7, PDAP1, PPP3CB, ACSL5, KLF5, RAB18, ZNF69, MICOS10, CSTA, RFC1, THAP11,
KMT2D, UCHL5, ASCC3, ELP5, GADD45GIP1, USP7, ASH2L, PRKRIP1, KRTAP9-2, GID8, ZNF83, HSD17B7, FERMT1, CCDC90B, FAR2, DCP2, VNN2, ACTR3, TMEM167A, ACIN1, MLST8, SNAP23, E4F1, SNX16, KMT2B,
RPN1, HEXIM1, H2BC26, EAPP, GLDC, NCKAP1, MAEA, KRTAP5-7, VPS35, WDR46, ING3, PDCD2, UQCRH, NOP53, RFPL2, EXOC2, HNRNPM, RCN2, TUBE1, FDPS, MYBL2, SFTA2, C12orf75, NDUFC2, CDCA5,
HUWE1, BRAP, PDZD9, IPO9, LLPH, KIF25, APC, AGR3, RGS13, SNRPC, KRTAP12-4, PPM1G, NDUFA5, NAE1, VPS52, CASP3, H2AC18, MRPL27, RGP1, DMAC2, EIF1AY, PPAT, CCNC, VPS53, SKAP2,
PPAN-P2RY11, IQCB1, ATP5MJ, COQ4, CCNYL1, MIS18BP1, DEFB129, STXBP3, ZNF559, COX20, TRMT11, COX4I1, S100A7A, CIT, NEUROD2, CCDC77, PSMG1, FAAP24, ATP5PD, IDI1, RDM1, RNF181, THOC6, NUP42, HSP90AB1,
ATF2, NSMCE2, ARL1, RMND1, ZC3H18, CEACAM4, DNMT1, C4orf51, TM2D2, PIGW, TTC19, CMC1, ZNF85, DIS3, RNF40, TCEAL9, RTTN, SHC1, TM2D1, YIPF5, KPNA4, DEFB108B, OTUD5, GTSE1, PAPOLA,
PIK3CA, SRPRB, RANBP1, HSF2, NUP35, FMC1-LUC7L2, FAM50A, ACOX1, CYFIP1, IPO7, PLA2G10, CCDC152, NCOA4, SFSWAP, RMI1, EDF1, NEMP2, ATP5F1C, ISCA2, COXFA4, MRPL41, SASS6, BUD13, TIMM23, GTF3C5,
KRTAP5-8, NHLRC2, ZNF91, HGS, IL2RA, GTF3C3, USP18, NDUFA11, POLRMT, CCDC174, FAM133A, CFAP20, CCDC86, NFYB, COX19, TUBG2, NPY1R, TACC3, KDSR, DNAJC9, TRAPPC13, PAICS, RBM28, NDUFS7, MSMO1,
EEF1G, TUBB4B, SPANXC, PRAME, NUMA1, DDA1, FUBP1, BTRC, RAB10, CBLL1, NRBF2, PPP2R2A, FAM133B, SNTA1, UBA6, SPAG5, PKN2, METAP1, ICE2, COX10, DNAJC11, INTS12, MRPL21, TBP, PDSS1,
MRPS31, HAP1, TUFM, TAX1BP3, JUP, UBC, FECH, MRPS5, DHX40, ORC3, UPF3B

Gene list: NCI-N87
